Organism: Homo sapiens
Source: Enrichr library Rummagene signatures
Set type: gene sets mined from supplementary tables of open-access papers
Resource: https://rummagene.com/

Labelled down (18):
- BPIFA1 (BPI fold containing family A member 1)
- BPIFB2 (BPI fold containing family B member 2)
- CACNA1S (calcium voltage-gated channel subunit alpha1 S)
- CALML3 (calmodulin like 3)
- DEFA5 (defensin alpha 5)
- GP2 (glycoprotein 2)
- KRT33A (keratin 33A)
- LY6G6C (lymphocyte antigen 6 family member G6C)
- LY6L (lymphocyte antigen 6 family member L)
- MUC5AC (mucin 5AC, oligomeric mucus/gel-forming)
- MUC5B (mucin 5B, oligomeric mucus/gel-forming)
- MUC6 (mucin 6, oligomeric mucus/gel-forming (gene/pseudogene))
- MYH7B (myosin heavy chain 7B)
- REG3A (regenerating family member 3 alpha)
- REG3G (regenerating family member 3 gamma)
- SCGB2A1 (secretoglobin family 2A member 1)
- SCGB2A2 (secretoglobin family 2A member 2)
- SEZ6L (seizure related 6 homolog like)

Gene list: PMC9448918-DataSheet 1.docx-1-Gene-DN
Study: PMC9448918
